Organism: Homo sapiens
Source: Enrichr library Jensen DISEASES
Set type: genes associated with a disease
Resource: http://diseases.jensenlab.org/

Genes (13):
HSA-MIR-4668-5P, MIR4458, MYD88, SAMM50, CD40LG, ARID4B, KIF13B, LRP5, HSA-MIR-4667-5P, TLR5, TLR2, HSPD1, ACTR3

Gene list: Melioidosis
